specification of axis polarity
Macaca mulatta, Gene Ontology annotations

The pattern specification process in which the polarity of a body or organ axis is established and maintained.

Identifier: GO:0065001
Parent terms: is a pattern specification process; part of axis specification
Child terms with annotated genes: polarity specification of anterior/posterior axis (1)
Aspect: biological process
Evidence codes: IEA electronic annotation

Genes annotated directly (1):
- BCOR (BCL6 corepressor): involved in, IEA

Further genes annotated to more specific terms (1):
SHH
